GO term: sodium ion import across plasma membrane
Species: Mus musculus
Database: Gene Ontology annotations
Description: The directed movement of sodium ions from outside of a cell, across the plasma membrane and into the cytosol.
Identifier: GO:0098719
Synonyms: sodium import; sodium ion import into cell
Parent terms: is a sodium ion transmembrane transport; is a inorganic cation import across plasma membrane
Aspect: biological process
Evidence codes: IBA biological aspect of ancestor; IDA direct assay; IEA electronic annotation; IMP mutant phenotype; ISO sequence orthology; ISS sequence or structural similarity

Genes annotated directly (14):
- Asic5 (acid-sensing ion channel family member 5): involved in, ISS; ISO; IEA
- Hcn2 (hyperpolarization-activated, cyclic nucleotide-gated K+ 2): involved in, ISO; IEA
- Nedd4l (neural precursor cell expressed, developmentally down-regulated gene 4-like): acts upstream of or within, ISO
- Scn5a (sodium channel, voltage-gated, type V, alpha): involved in, ISO; IEA | acts upstream of or within, IMP (occurs in cardiac muscle cell) PMID:32109384
- Scnn1a (sodium channel, nonvoltage-gated 1 alpha): involved in, IDA PMID:15096495; ISO; IEA
- Scnn1b (sodium channel, nonvoltage-gated 1 beta): involved in, IDA PMID:15096495; ISO; IEA
- Scnn1g (sodium channel, nonvoltage-gated 1 gamma): involved in, IDA PMID:15096495; ISO; IEA
- Slc12a2 (solute carrier family 12, member 2): involved in, IMP (occurs in astrocyte of the cerebral cortex; occurs in cerebral cortex; part of cellular response to potassium ion) PMID:11940530
- Slc34a1 (solute carrier family 34 (sodium phosphate), member 1): involved in, ISO
- Slc5a1 (solute carrier family 5 (sodium/glucose cotransporter), member 1): involved in, ISO
- Slc5a6 (solute carrier family 5 (sodium-dependent vitamin transporter), member 6): involved in, IEA
- Slc8a1 (solute carrier family 8 (sodium/calcium exchanger), member 1): involved in, IMP PMID:10967099; ISO
- Slc9a1 (solute carrier family 9 (sodium/hydrogen exchanger), member 1): involved in, IBA; IEA; ISO
- Slc9a3 (solute carrier family 9 (sodium/hydrogen exchanger), member 3): involved in, ISS; IBA; ISO

Genes annotated directly: involved in, IBA (7):
- Slc9a2 (solute carrier family 9 (sodium/hydrogen exchanger), member 2)
- Slc9a4 (solute carrier family 9 (sodium/hydrogen exchanger), member 4)
- Slc9a5 (solute carrier family 9 (sodium/hydrogen exchanger), member 5)
- Slc9a6 (solute carrier family 9 (sodium/hydrogen exchanger), member 6)
- Slc9a7 (solute carrier family 9 (sodium/hydrogen exchanger), member 7)
- Slc9a9 (solute carrier family 9 (sodium/hydrogen exchanger), member 9)
- Slc9c1 (solute carrier family 9, subfamily C (Na+-transporting carboxylic acid decarboxylase), member 1)

Genes annotated directly: involved in, IEA; ISO (4):
Slc6a1, Trpm4, Slc5a2, Hcn4

Complexes and other annotated entities (1):
- Amiloride-sensitive sodium channel complex, alpha-beta-gamma: involved in, IDA PMID:15096495
